scaRNA localization to Cajal body
Bos taurus, Gene Ontology annotations

A process in which a small Cajal body-specific RNA is transported to, or maintained in, a Cajal body.

Identifier: GO:0090666
Parent terms: is a RNA localization to Cajal body
Aspect: biological process
Evidence codes: IEA electronic annotation; ISS sequence or structural similarity

Genes annotated directly (1):
- WRAP53 (WD repeat containing antisense to TP53): involved in, IEA; ISS
